microRNA: rno-miR-489-5p
Species: Rattus norvegicus
Database: miRDB v6.0
Method: targets predicted by MirTarget, scored from 50 to 100; a score above 80 is most likely real

Predicted targets, score 80 to 90 (1):
Mdfic

Predicted targets, score 90 to 100 (1):
Cdh10
